Disease: osteogenesis imperfecta type 3
Species: Rattus norvegicus
Database: Alliance of Genome Resources disease annotations
Description: An osteogenesis imperfecta that is characterized by progressive limb and spinal deformity and normal sclerae and has material basis in mutations in the COL1A1 gene on chromosome 17q21.33 or the COL1A2 gene on chromosome 7q21.3.
Identifier: DOID:0110339
Synonyms: OI3; OI, type III; osteogenesis imperfecta type III
Parent terms: is a autosomal dominant disease; is a osteogenesis imperfecta
Evidence codes: IEA electronic annotation

Associated genes (3):
- Smpd3 (sphingomyelin phosphodiesterase 3): implicated via orthology, IEA based on Smpd3 (Mmu)
- Col1a2 (collagen type I alpha 2 chain): implicated via orthology, IEA based on COL1A2 (Hsa), Col1a2 (Mmu)
- Col1a1 (collagen type I alpha 1 chain): implicated via orthology, IEA based on COL1A1 (Hsa), Col1a1 (Mmu), col1a1a (Dre)
